Organism: Xenopus laevis
Source: Alliance of Genome Resources disease annotations
Evidence codes: IEA electronic annotation

Associated genes (1):
- mbtps2.L (membrane bound transcription factor peptidase, site 2 L homeolog): implicated via orthology, IEA based on MBTPS2 (Hsa)

Disease: X-linked keratosis follicularis spinulosa decalvans
A keratosis follicularis spinulosa decalvans that has material basis in mutation in the MBTPS2 gene.
Identifier: DOID:0080754
Synonyms: keratosis follicularis spinulosa decalvans cum ophiasi; KFSDX
Parent terms: is a X-linked recessive disease; is a keratosis follicularis spinulosa decalvans
